zinc ion transport
Pseudomonas aeruginosa PAO1, Gene Ontology annotations

The directed movement of zinc (Zn II) ions into, out of or within a cell, or between cells, by means of some agent such as a transporter or pore.

Identifier: GO:0006829
Synonyms: zinc II ion transport; zinc transport
Parent terms: is a transition metal ion transport
Child terms with annotated genes: zinc ion transmembrane transport (8)
Aspect: biological process
Evidence codes: IBA biological aspect of ancestor; IEA electronic annotation; IMP mutant phenotype

Genes annotated directly (2):
- PA5498 (adhesin): involved in, IMP PMID:26290475; IEA; IBA
- PA2407 (adhesion protein): involved in, IBA

Further genes annotated to more specific terms (7):
- PA0397 (cation efflux system protein)
- PA1297 (metal transporter)
- PA2435 (cation-transporting P-type ATPase)
- PA3690 (metal-transporting P-type ATPase)
- PA3963 (transporter)
- znuB (zinc ABC transporter permease)
- znuC (zinc transporter ZnuC)
